PAS domain containing (PASD)
Homo sapiens, HGNC gene groups

References: PMID:10357859.

Identifier: HGNC group 2127

Members (34):
- AHR (aryl hydrocarbon receptor)
- AHRR (aryl hydrocarbon receptor repressor)
- ARNT (aryl hydrocarbon receptor nuclear translocator)
- ARNT2 (aryl hydrocarbon receptor nuclear translocator 2)
- BMAL1 (basic helix-loop-helix ARNT like 1)
- BMAL2 (basic helix-loop-helix ARNT like 2)
- CLOCK (clock circadian regulator)
- EPAS1 (endothelial PAS domain protein 1)
- HIF1A (hypoxia inducible factor 1 subunit alpha)
- HIF3A (hypoxia inducible factor 3 subunit alpha)
- KCNH1 (potassium voltage-gated channel subfamily H member 1)
- KCNH2 (potassium voltage-gated channel subfamily H member 2)
- KCNH3 (potassium voltage-gated channel subfamily H member 3)
- KCNH4 (potassium voltage-gated channel subfamily H member 4)
- KCNH5 (potassium voltage-gated channel subfamily H member 5)
- KCNH6 (potassium voltage-gated channel subfamily H member 6)
- KCNH7 (potassium voltage-gated channel subfamily H member 7)
- KCNH8 (potassium voltage-gated channel subfamily H member 8)
- NCOA1 (nuclear receptor coactivator 1)
- NCOA2 (nuclear receptor coactivator 2)
- NCOA3 (nuclear receptor coactivator 3)
- NPAS1 (neuronal PAS domain protein 1)
- NPAS2 (neuronal PAS domain protein 2)
- NPAS3 (neuronal PAS domain protein 3)
- NPAS4 (neuronal PAS domain protein 4)
- PASD1 (PAS domain containing repressor 1)
- PASK (PAS domain containing serine/threonine kinase)
- PDE8A (phosphodiesterase 8A)
- PDE8B (phosphodiesterase 8B)
- PER1 (period circadian regulator 1)
- PER2 (period circadian regulator 2)
- PER3 (period circadian regulator 3)
- SIM1 (SIM bHLH transcription factor 1)
- SIM2 (SIM bHLH transcription factor 2)
